Set: BL1011 (ZHX1)
Species: Homo sapiens
Database: Harmonizome dataset NURSA Protein Complexes
Set type: protein complex
Association: protein-protein complex associations by identification of protein in complex recovered using IP-MS
Measurement: protein complex by immuno-precipitation followed by mass spectrometry

Genes (122):
- ABCD4 (ATP binding cassette subfamily D member 4)
- ACTG1 (actin gamma 1)
- ACTG2 (actin gamma 2, smooth muscle)
- ANXA2 (annexin A2)
- ARFGAP2 (ARF GTPase activating protein 2)
- ATXN1L (ataxin 1 like)
- C12orf43 (chromosome 12 open reading frame 43)
- CDC73 (cell division cycle 73)
- CSNK2A1 (casein kinase 2 alpha 1)
- CTR9 (CTR9 component of Paf1/RNA polymerase II complex)
- DDX3X (DEAD-box helicase 3 X-linked)
- DDX46 (DEAD-box helicase 46)
- DDX5 (DEAD-box helicase 5)
- DDX52 (DExD-box helicase 52)
- DHX15 (DEAH-box helicase 15)
- DHX9 (DExH-box helicase 9)
- DKC1 (dyskerin pseudouridine synthase 1)
- DSP (desmoplakin)
- DYNC1H1 (dynein cytoplasmic 1 heavy chain 1)
- DYNC1I2 (dynein cytoplasmic 1 intermediate chain 2)
- DYNC1LI2 (dynein cytoplasmic 1 light intermediate chain 2)
- EBNA1BP2 (EBNA1 binding protein 2)
- EEF1A1 (eukaryotic translation elongation factor 1 alpha 1)
- EIF4A2 (eukaryotic translation initiation factor 4A2)
- FBL (fibrillarin rRNA 2'-O-methyltransferase)
- FKBP15 (FKBP prolyl isomerase family member 15)
- FLNA (filamin A)
- FSTL5 (follistatin like 5)
- GAPDH (glyceraldehyde-3-phosphate dehydrogenase)
- GAR1 (GAR1 ribonucleoprotein)
- GFAP (glial fibrillary acidic protein)
- GID8 (GID complex subunit 8 homolog)
- GPATCH4 (G-patch domain containing 4 (gene/pseudogene))
- GTF2I (general transcription factor IIi)
- H1-10 (H1.10 linker histone)
- H1-2 (H1.2 linker histone, cluster member)
- H2AC14 (H2A clustered histone 14)
- H2BC8 (H2B clustered histone 8)
- HDAC2 (histone deacetylase 2)
- HNRNPA2B1 (heterogeneous nuclear ribonucleoprotein A2/B1)
- HNRNPA3 (heterogeneous nuclear ribonucleoprotein A3)
- HNRNPAB (heterogeneous nuclear ribonucleoprotein A/B)
- HNRNPC (heterogeneous nuclear ribonucleoprotein C)
- HNRNPD (heterogeneous nuclear ribonucleoprotein D)
- HNRNPF (heterogeneous nuclear ribonucleoprotein F)
- HNRNPK (heterogeneous nuclear ribonucleoprotein K)
- HNRNPL (heterogeneous nuclear ribonucleoprotein L)
- HNRNPR (heterogeneous nuclear ribonucleoprotein R)
- HNRNPU (heterogeneous nuclear ribonucleoprotein U)
- HNRNPUL1 (heterogeneous nuclear ribonucleoprotein U like 1)
- HNRNPUL2 (heterogeneous nuclear ribonucleoprotein U like 2)
- HRNR (hornerin)
- HSPA1B (heat shock protein family A (Hsp70) member 1B)
- HSPA1L (heat shock protein family A (Hsp70) member 1 like)
- HSPA5 (heat shock protein family A (Hsp70) member 5)
- HSPA8 (heat shock protein family A (Hsp70) member 8)
- HSPB1 (heat shock protein family B (small) member 1)
- IGF2BP1 (insulin like growth factor 2 mRNA binding protein 1)
- ILF2 (interleukin enhancer binding factor 2)
- ILF3 (interleukin enhancer binding factor 3)
- KNOP1 (lysine rich nucleolar protein 1)
- LMNA (lamin A/C)
- LUC7L3 (LUC7 like 3 pre-mRNA splicing factor)
- LYAR (Ly1 antibody reactive)
- MATR3 (matrin 3)
- MEN1 (menin 1)
- MKI67 (marker of proliferation Ki-67)
- MSH6 (mutS homolog 6)
- NAT10 (N-acetyltransferase 10)
- NFRKB (nuclear factor related to kappaB binding protein)
- NHP2 (NHP2 ribonucleoprotein)
- NOLC1 (nucleolar and coiled-body phosphoprotein 1)
- NOP10 (NOP10 ribonucleoprotein)
- NOP56 (NOP56 ribonucleoprotein)
- NPM1 (nucleophosmin 1)
- PAIP1 (poly(A) binding protein interacting protein 1)
- PARP1 (poly(ADP-ribose) polymerase 1)
- PFKP (phosphofructokinase, platelet)
- PHF8 (PHD finger protein 8)
- POLR1A (RNA polymerase I subunit A)
- POLR1C (RNA polymerase I and III subunit C)
- POLR1F (RNA polymerase I subunit F)
- QKI (QKI, KH domain containing RNA binding)
- RBM39 (RNA binding motif protein 39)
- RBMXL1 (RBMX like 1)
- RFC2 (replication factor C subunit 2)
- RPL10A (ribosomal protein L10a)
- RPL7A (ribosomal protein L7a)
- RPL8 (ribosomal protein L8)
- RPS10 (ribosomal protein S10)
- RPS16 (ribosomal protein S16)
- RPS3 (ribosomal protein S3)
- RRM2 (ribonucleotide reductase regulatory subunit M2)
- S100A9 (S100 calcium binding protein A9)
- SF3A1 (splicing factor 3a subunit 1)
- SF3B1 (splicing factor 3b subunit 1)
- SF3B2 (splicing factor 3b subunit 2)
- SLTM (SAFB like transcription modulator)
- SMARCA4 (SWI/SNF related BAF chromatin remodeling complex subunit ATPase 4)
- SMARCA5 (SNF2 related chromatin remodeling ATPase 5)
- SNRPA1 (small nuclear ribonucleoprotein polypeptide A')
- SNU13 (small nuclear ribonucleoprotein 13)
- SPTAN1 (spectrin alpha, non-erythrocytic 1)
- SPTBN1 (spectrin beta, non-erythrocytic 1)
- SYNCRIP (synaptotagmin binding cytoplasmic RNA interacting protein)
- TAF4 (TATA-box binding protein associated factor 4)
- TCOF1 (treacle ribosome biogenesis factor 1)
- TOP1 (DNA topoisomerase I)
- TOP2A (DNA topoisomerase II alpha)
- TP53BP1 (tumor protein p53 binding protein 1)
- TPR (translocated promoter region, nuclear basket protein)
- TUBA1B (tubulin alpha 1b)
- TUBA1C (tubulin alpha 1c)
- TUBB (tubulin beta class I)
- TUBB4B (tubulin beta 4B class IVb)
- TUBB6 (tubulin beta 6 class V)
- UBAP2L (ubiquitin associated protein 2 like)
- YBX1 (Y-box binding protein 1)
- ZFR (zinc finger RNA binding protein)
- ZHX1 (zinc fingers and homeoboxes 1)
- ZHX2 (zinc fingers and homeoboxes 2)
- ZHX3 (zinc fingers and homeoboxes 3)
